Organism: Homo sapiens
Source: miEAA, NPInter mature

microRNAs (17):
- hsa-miR-143-3p
- hsa-miR-151a-3p
- hsa-miR-184
- hsa-miR-18a-3p
- hsa-miR-18b-5p
- hsa-miR-212-5p
- hsa-miR-28-3p
- hsa-miR-31-5p
- hsa-miR-330-3p
- hsa-miR-423-5p
- hsa-miR-4735-5p
- hsa-miR-4770
- hsa-miR-493-5p
- hsa-miR-542-3p
- hsa-miR-6088
- hsa-miR-652-3p
- hsa-miR-708-3p

microRNA set: NONHSAG055372
